Cell type: B cells, Vaginal tissue and spleen
Species: Mus musculus
Database: singleCellBase
Papers: Migrant memory B cells secrete luminal antibody in the vagina
Tissue: Vaginal tissue and spleen

Markers, PMID 31189952 (1):
Cd19
